Curated Gene Ontology annotations of one organism
Evidence codes: EXP inferred from experiment; ISS sequence or structural similarity

extracellular region (cellular component, GO:0005576)
- P86871 (Methionine-rich nacre protein): located in, EXP PMID:21590302

beta-N-acetylhexosaminidase activity (molecular function, GO:0004563)
- P86956 (Putative beta-hexosaminidase): enables, ISS

Organism: Pinctada maxima
